Disease: autosomal dominant intellectual developmental disorder 70
Species: Rattus norvegicus
Database: Rat Genome Database disease ontology annotations
Description: An autosomal dominant intellectual developmental disorder characterized by mild global developmental delay, moderately impaired intellectual disability with speech difficulties, and behavioral abnormalities that has material basis in a specific heterozygous missense mutation (R1740Q) in the SETD2 gene on chromosome 3p21.
Identifier: DOID:0061043
Synonyms: MRD70
Parent terms: is a autosomal dominant intellectual developmental disorder
Evidence codes: ISO sequence orthology

Genes annotated directly (1):
- Setd2 (SET domain containing 2, histone lysine methyltransferase): ISO from OMIM; ISO from ClinVar PMID:25741868
